# Distal primary acidosis familial

Organism: Homo sapiens
Source: Enrichr library Rare Diseases AutoRIF ARCHS4 Predictions
Set type: genes associated with a disease
Resource: https://amp.pharm.mssm.edu/geneshot/

Genes (200):
SRL, ASB10, EEF1A2, GPD1L, COBL, ITIH4, C6, SGCG, TMEM52, PCYT2, SEC16B, CSRP3, MT-CO1, SLC12A3, PTPA, TNNC2, PYGM, GPT, VWA1, MT-ND5, CLIC5, FXYD1, LRRC14B, LRP5, MAT1A,
MDH2, SREBF1, HJV, UGT2B7, MYH14, OBSCN, TFCP2L1, MYADML2, C8A, CYP2J2, ENO3, HDGF, SSH3, SMYD1, MYPN, ADSS1, CNNM4, CYP4A11, SPEG, TNNT1, RAD23A, CMBL, LAMA5, ATP2A1, RP5-966M1.6,
DCAF6, MT-ND3, TNNT3, HSPB8, EPS8L2, BHMT, SH3GLB2, ARHGEF16, MYLK2, MTATP6P1, SLC2A4RG, EPHX1, STYXL2, SYNPO, KLHL38, MTARC2, FBRSL1, ALPK3, CKM, SLC22A12, ESRRA, PHKA1, PCK1, PPP1R16A, INF2,
C10orf71, AGXT2, AMPD1, CLCNKA, GOT1, KNG1, FASTK, TXLNB, MGAT4B, HRC, SMTNL2, RPL3L, PLPP7, LMOD2, MB, CMYA5, MACROD1, SLC12A7, MT-CO3, PACSIN3, ALDH4A1, HPR, ANKRD9, SNTA1, DVL1,
NHSL3, ACO2, ATP2A2, SLC25A10, TNNI2, CGN, MAST2, SLC34A1, NHERF2, SLN, ELMO3, INTS1, MYO18A, ESRP2, SACK1H, C8B, C9, MAOB, MYOM2, CASQ1, SLC29A2, LDB3, OGDH, KIF1C, MYH7,
MFN2, COX6A2, REPIN1, PTGES2, CDC42BPG, PROB1, PGM1, SCAF1, CKMT2, DUSP13B, GIPC1, TCAP, S100A1, COQ8A, HHATL, NFE2L1, FBXO40, MYOZ1, JUP, EGF, MT-ND6, TJP3, MT-ND2, CORO6, UMOD,
MYOM1, XIRP2, EPN1, CLUH, DHRS7C, ACTN2, PGAM2, ANKRD23, CLDN4, ADH1C, GYS1, MYL3, CDH16, TMOD4, GNA11, NR2F6, TRIM54, CEP170B, TRDN, FYCO1, MT-ND4, MST1L, FITM1, MYBPC2, TNNC1,
LSR, SCRIB, KCNJ1, SCN4A, STARD10, SGCA, SLC27A2, LDHD, MT-CO2, MYOM3, AQP2, UBAC1, SMCO1, PRSS8, PKP3, NRAP, ACADVL, MYOT, NFIC, AKT1S1, TACC2, GAMT, PERM1, TCEA3, JPH2
